# histone modification (GO:0016570)

Organism: Saccharomyces cerevisiae
Source: YeastEnrichr library GO Biological Process 2018
Set type: genes annotated to a Gene Ontology biological process

Genes (66):
ACS1, ACS2, ACT1, AHC1, AHC2, ARD1, ASF1, DEP1, EAF3, EAF6, EAF7, EPL1, FPR4, GCN5, GIS1, GLC7, HAT1, HAT2, HDA1, HDA2, HDA3, HEL1, HEL2, HFI1, HIF1,
HOS2, HOS3, HOS4, LGE1, MEC1, NAT4, NGG1, NTO1, PEP5, RAD6, RPH1, RTT109, RVB1, RVB2, SAS2, SAS3, SDS3, SEM1, SGF11, SGF73, SIF2, SIN3, SNT1, SNT2, SPT10,
SPT20, SPT3, SPT7, SPT8, SUS1, TAF10, TAF12, TAF14, TAF5, TAF6, TAF9, TEL1, TRA1, UBP10, YNG1, YNG2
